# medium-chain fatty acid-CoA ligase activity

Organism: Gallus gallus
Source: Gene Ontology annotations
Aspect: molecular function
Evidence codes: IBA biological aspect of ancestor; IEA electronic annotation

Catalysis of the reaction: a medium-chain fatty acid + ATP + CoA = a medium-chain fatty acyl-CoA + AMP + diphosphate. A medium-chain fatty acid has an aliphatic tail containing 6 to 12 carbons.

Genes annotated directly (5):
- ACSF2 (acyl-CoA synthetase family member 2): enables, IEA; IBA
- ACSF3 (acyl-CoA synthetase family member 3): enables, IBA
- ACSM3 (acyl-CoA synthetase medium-chain family member 3): enables, IEA
- ACSM4 (acyl-CoA synthetase medium-chain family member 4): enables, IEA
- ACSM5 (acyl-CoA synthetase medium-chain family member 5): enables, IEA

Identifier: GO:0031956
Synonyms: medium-chain fatty-acid-CoA ligase activity; medium-chain-fatty-acid-CoA ligase activity
Parent terms: is a fatty acid-CoA ligase activity
